# THAP5 (THAP domain containing 5)

Organism: Homo sapiens
Source: ChEA3 tissue library, all tissues
Content: genes co-expressed with the factor in samples of this tissue

Co-expressed genes (300):
TSPYL1, PTEN, RIN2, TMED4, TMEM33, SEC22B, NUDT19, PRXL2C, TLK1, PRELID3B, MIER1, DNAJC3, PPP1CB, TRA2A, SCG5, FNIP1, CSNK1A1, SYT14, SCGN, SAR1B, TIAL1, FAM76A, STRN3, BROX, INS,
CAPZA1, CHP1, TOR1AIP2, SLC30A8, PFKFB2, GCNT4, PALS2, MARVELD2, IAH1, CNOT9, THUMPD1, ZNF568, AEBP2, LIN7C, LCLAT1, ANKRD40, CPE, CACUL1, SHISAL2B, LSM12, PHKG1, SRSF6, G6PC2, ELP4, SSR4,
SLC41A2, SENP5, MRLN, C6orf62, TBC1D24, EYA3, C1orf56, RAD52, OCLN, SCGB2A1, NEUROD1, SLC29A4, NAA20, ERO1B, SAR1A, TCF23, AKAIN1, TTR, RHOXF2B, REEP3, CARMIL1, QPCT, ETNK1, RO60, BAG4,
YWHAQP5, TSLIG1, ZDHHC2, OPRD1, GCG, BCL10, RAB33B, MARCHF6, UBA6, SCG3, PEMT, PCDHB1, BLOC1S3, PAFAH1B2, ZNF483, PNPO, SLX4IP, EXOSC6, TMEM263, SRPRB, TMEM106B, SPCS1, RGS9, PTPRN, ADCYAP1,
PER2, R3HDM2, ZNF557, TVP23B, ZNF891, MOB1B, EIF4E, LYSMD1, CYSTM1, C2orf92, TMEM209, MCOLN3, RAB22A, UBE2B, UBE4A, EAF1, FBXO48, KCNH6, TRAPPC2, CTD-2521M24.4, MRPL42, IAPP, RP11-515E23.1, TOX4, CMB9-22P13.1,
RBBP5, PDS5B, ZNF570, STPG1, ZNF280B, AP006285.1, AP006285.2, CSTF1, SAMD12, RRP15, RP11-617J18.1, PCMTD1, PHACTR2, RSKR, FXYD2, BMS1P16, ZNG1E, FGF12, SUGT1, SPATA4, TXLNA, TTC39C, ANKRD10, CPNE8, TMEM68,
RP11-628J14.1, AC156455.2, DYNLT3, TM4SF4, TMEM41B, FAM171B, RP11-33B1.1, PDE6A, ATP6V1G1, RP11-307A17.2, RAB3B, TMEM236, TXNL1, PCSK2, UCN3, CBX6, MIMS1, RAB21, PCDHGA8, PSMG3, RP11-460G11.2, TRIM73, XPNPEP3, MIX23, USHBP1,
DAAM1, INO80D, SPATA1, DCUN1D1, ACOXL, MTFMT, C1orf174, MIXL1, SEC11C, KCNK16, CNEP1R1, Z97634.3, CHGB, DNAJC24, C2orf68, RP11-154D6.2, DCUN1D4, WSB2, UBE2W, WIPF3, ICA1L, SSR1, RSPH14, C10orf95, SDR42E1,
SAG, HYPK, ZNF835, NCMAP, SHOX, SUZ12P1, TMTC3, ZFX, PCDHB11, CASP2, PMCHL2, CFC1, CYP4V2, AC000367.1, SLC25A34, PLCE1, CFAP92, MORN3, SYNGR4, LYPD5, GAN, CEP41, PPM1K, TMBIM4, MORF4L1,
MKRN9P, SPATA17, AC016712.1, PDZD7, ADNP, MARCKSL1P2, SLC30A4, LIPH, ANP32E, HCAR1, PTGR2, OR7D2, CADPS, AL365202.1, FAAP24, ZNF843, ARID2, LNPK, SKIL, RP4-635E18.9, RSRC1, NKX2-2, LYRM7, CATSPERG, ZNF382,
CEACAM22P, UBE2D4, ZNF674, RP11-2I17.1, SEC14L6, GAD2, PKD1L2, PDXDC2P, RP11-229P13.2, RPLP0P2, TMEM105, RP11-15G8.1, TMEM14A, ZNF716, MTHFD2P1, DNAJC12, GIPR, RP11-386I23.1, DPP6, FAM153CP, GSTO2, SACK1F, SYNJ2BP, PDCD4, WNT4,
RP11-5A11.1, EGR1, EEF1AKMT3, RP11-111M22.2, SPCS2P4, KPNA6, SGCE, NUGGC, GGPS1, MOGAT3, CNR2, RP11-345J4.5, CNTN4, CRPPA, SLC30A7, RASGEF1B, CTC-281F24.3, LRTM1, RNFT2, TNRC6B, NPFFR1, ALG14, COX18, C2CD4A, AMER3
